# positive regulation of necroptotic process (GO:0060545)

Organism: Rattus norvegicus
Source: miEAA, GO Annotations mature

microRNAs (2):
rno-miR-103-3p, rno-miR-107-3p
